Organism: Danio rerio
Source: Alliance of Genome Resources disease annotations
Evidence codes: IEA electronic annotation

Associated genes (1):
- il13 (interleukin 13): implicated via orthology, IEA based on IL13 (Hsa)

Further genes annotated to more specific terms (46):
ccl38.6, zgc:194990, dnmt3bb.1, mhc2d8.45b1, mhc2dga, agt, il4, proca, kng1, dnmt3aa, adamts13, dnmt3ab, tfpia, ptpn22, mhc2daa, il1fma, zgc:123107, cd40, cd40lg, il10, mhc2dcb, dnmt3ba, dnmt3bb.2, mhc2dab, cd86,
vwf, fas, tgfb1b, ccl38.1, dnmt3bb.3, igf1, itgb3b, hmox1b, hmox1a, ace, plat, tgfb1a, itgb3a, mhc2dgb, si:dkey-219e21.2, mhc2dbb, si:busm1-194e12.8, cd36, pon1, si:ch73-54f23.4, si:ch211-114c12.5

Disease: purpura
Purplish or brownish red discoloration, easily visible through the epidermis, caused by hemorrhage into the tissues. When the size of the discolorization is >2-3 cm it is generally called Ecchymoses (ECCHYMOSIS).
Identifier: DOID:3326
Synonyms: petechiae; purpuras; purpuric disorder
Parent terms: is a blood coagulation disease; is a hemorrhagic disease; is a Skin Manifestations; is a Hemorrhage
Child terms with annotated genes: IgA vasculitis (20); Thrombocytopenic Purpura (29)
